# SALL3 (spalt like transcription factor 3)

Organism: Homo sapiens
Source: ChEA3 tissue library, circulatory
Content: genes co-expressed with the factor in samples of this tissue

Co-expressed genes (300):
RTP1, HSFY1, GARIN2, RP11-146F11.2, VIM2P, CTD-2501B8.1, MTND5P21, TNFRSF17, SLC7A10, PPATP1, RP11-11M20.2, RP11-207F8.1, RP11-290P14.2, PIGFP1, RPL7AP64, TPT1P2, RP11-64C12.3, PMCHL2, GDI2P1, CTD-2372A4.1, FRG2B, RNFT1P2, RP11-334A14.2, RP3-399J4.4, YY1P1,
HMGN1P35, RSPH14, PPP1R14D, OR7E59P, RP11-777F6.3, SLC22A11, RP11-694O4.1, RP11-574M7.2, CTD-2651B20.4, ATF4P4, GOLGA6L1, CTD-2299E8.1, ALPP, OR13I1P, GABRB2, PBOV1, RPL5P6, XPOTP1, ABCC13, CTD-2349B8.1, PAX1, RD3, ACTL11P, ANKRD30BP2, HSPB1P1,
CALN1, ZNF391, MYADML, SLC22A2, RP3-468K18.6, RAET1K, RAET1E, OR7E126P, GRIP1, SIAH3, NPM1P26, NLRP11, AC093698.1, SNTG2, SLC47A2, PRORY, AC105339.1, RP11-113C12.2, CALM2P2, LRRIQ3, UGT2B11, YWHAEP5, KIAA1210, RP11-809N15.3, RPL12P1,
CYP4F3, PMCHL1, ADAM5, GTF2IRD2P1, HNRNPCP1, CHRNG, SLC30A8, RADIL, HMGN1P10, GRIA4, RP11-329N22.2, TTC21A, NYAP2, ANKRD18EP, POM121B, FNBP1P1, RNF223, ALOX15, CRX, BAG4, CPLX4, RPL9P18, LA16C-3G11.7, NCCRP1, RP11-835E18.4,
SPATA21, SIGLEC11, FAM3B, ZC3H11B, CH17-60O17.11, IGHVII-44-2D, BNIPL, BMS1P8, RIOX1, CNGB1, RP11-123C21.2, LURAP1, PLA2G4B, FAM221B, NLRP8, RPL7P41, FMO1, RP11-52B19.10, RP11-362F19.2, ALOX12P2, AC005752.10, PSMD10P2, RUNDC3A, RP11-473P24.2, FGF8,
FAM182B, LIX1, PAX9, RP11-177B4.1, CBFB, RPL5P23, TPI1P1, ZC2HC1C, AC074141.3, DAQB-143M3.10, MCTS2, SRPK3, MRLN, AC015688.3, NUCLEOLINP1, RP3-499B10.3, SEZ6, AC005086.2, LGALS14, KCNRG, GOLGA6L7, KCNC2, AARD, CLEC3A, MTHFSD,
MFSD1P1, FTLP10, ZSCAN4, TEDDM1, DUXAP7, C9orf153, C16orf89, ATP8A2, DMC1, BNIP3P17, FAM74A4, LAMC3, AC005281.1, NIM1K, ZNG1F, CYP2B6, RP11-628J14.1, LIN28A, SERPINB10, ARHGAP32, OLAH, SCN2B, PIPOX, DYNLT2, RND2,
VENTXP4, MINAR2, SLC15A1, KCNJ11, PRTG, PSPN, FABP5P3, GALNT13, DCX, STAR, KRTAP9-6, EYA1, ARK2N, DFFB, RP11-613H2.2, ANKRD22, LYRM9, DPYSL5, CNTD1, ZNF169, TMPRSS11B, TMEM163, APOBEC3F, RP11-367E12.4, CEACAM8,
LRRC37A, SHH, CPEB1, BEND3, DEPDC4, DPP6, MRO, PARP4P2, ZNF716, TRAM1L1, LILRA5, METTL16, SENP5, TTPA, MS4A10, RP11-61N20.3, FABP7, AGXT, TPM4P1, OPRK1, CTB-159G17.3, AARS1P1, ABC12-47043100G14.2, ABHD17AP7, AC003958.6,
AC004062.2, AC004866.1, AC005040.3, AC005042.1, AC005176.1, AC005176.3, AC005178.1, AC005626.3, AC005741.2, AC005777.3, AC005794.1, AC006070.12, AC006133.7, AC006328.1, AC006328.9, AC006335.10, AC006390.4, AC006499.9, AC007115.3, AC007322.1, AC007322.3, AC007322.5, AC007742.3, AC007967.2, AC007967.4,
AC008622.1, AC008641.1, AC008984.7, AC009161.1, LINC03052, AC009237.6, AC009477.7, AC009480.4, AC009491.1, AC009892.2, AC009947.5, AC009969.1, AC010086.5, AC010141.1, AC010141.6, AC010141.8, AC010154.2, AC010518.2, AC010518.3, AC011233.2, AC011380.1, AC012005.2, AC012075.1, AC012363.1, AC013410.2,
AC013442.1, AC015818.6, AC016734.1, AC018696.4, AC018880.1, AC018902.1, AC019185.3, AC022210.1, AC023274.4, AC023274.6, AC024082.3, AC026449.1, AC027124.2, AC027124.3, AC053503.2, AC055866.1, AC062016.3, AC063956.1, AC063956.2, AC068287.1, AC069499.1, AC073130.2, AC073464.6, AC078974.2, AC087499.8
